Gene set: proteins expressed across dermal nf tumors
Species: Homo sapiens
Database: Enrichr library Enrichr Users Contributed Lists 2020
Set type: gene lists contributed by users
Resource: https://maayanlab.cloud/Enrichr

Genes (171):
A1BG, A2M, ABCC10, ACTA2, ACTG1, ACTN4, AHNAK, AHSG, ALB, ALDH1A1, ANPEP, ANXA1, ANXA2, ANXA2P2, ANXA5, AP3B2, APOA1, APOA2, APOA4, APOC3, APOD, APOH, ARHGDIA, ARHGDIB, ARPC5,
ASPN, AZGP1, BANF1, BGN, C1QBP, CALD1, CALM2, CANX, CAPZB, CAT, CAV1, CD9, CFH, CFL1, CIRBP, CMA1, COL14A1, COL1A1, COL28A1, COL2A1, COL3A1, COL6A1, COL6A2, COL6A3, CSRP1,
DBI, DCN, DCTN2, DNAJC15, DPYSL2, DSC3, DSP, ENO1, FBN1, FGA, FGB, FGG, FLNA, GAPDH, GFAP, GSN, GSTP1, HBA1, HBA2, HBB, HBD, HBG1, HBG2, HMGB1, HNRNPA2B1,
HNRNPA3, HNRNPK, HP, HPR, HPX, HSP90AA1, HSP90AA4P, HSP90B1, HSP90B2P, HSPA5, HSPA8, HSPB1, HSPG2, IGHG1, IGHG2, IGHG3, IGHG4, IGHM, IGKC, IGLC7, IQGAP1, KIAA1671, KNG1, KRT1, KRT10,
KRT14, KRT2, KRT5, KRT6A, KRT6B, KRT6C, KRT8, LAMA4, LAMA5, LAMB1, LAMC1, LGALS1, LGALS3, LGALS7, LGALS7B, LMNA, LUM, MAP4, MATN2, MDH2, MYH11, MYL6, MYO1C, MZF1, NDRG1,
OGN, ORM1, ORM2, PARK7, PEBP1, PGK1, PLEC, PNMA5, POSTN, PPIA, PRDX6, PRELP, PSAP, PYCARD, S100A10, S100A11, S100B, SERPINA1, SERPINB5, SERPINC1, SERPINF1, SFN, SOD1, SP100, SPTAN1,
SPTBN1, TAGLN2, TF, TNRC6B, TNXA, TNXB, TPI1, TPM1, TPM3, TPM4, TPT1, TPT1P8, TTR, TUBA1A, TUBB, TUBB2B, TUBB4B, TXLNG, VCAN, VCL, VIM
